PRDM15 (PR/SET domain 15)
Homo sapiens, ChEA3, ARCHS4 co-expression library

Content: the 300 genes whose expression follows the factor's most closely across public RNA-seq samples

Co-expressed genes (300):
WDR90, OPA3, RPL12P9, ICOSLG, RNGTTP1, METTL21AP1, MRPL51P2, TRAPPC10, RPL18AP2, RASGRP3, NIBAN3, RPL32P34, RPS6KA5, ASB18, POLR2J3, URB1, SLC6A6P1, SNX29P2, CD22, SLC35E3, SYNRG, ZC3H12D, DYRK1A, MPV17L, KRTAP20-1,
FCRL5, NUGGC, KRTAP22-1, ANKLE2, USP25, RBPMSLP, HELB, TSLIG3C, IRAG2, PPP1R2P2, METTL21A, ZNF793, SPIB, DIP2A, KRTAP19-8, CCDC125, CYP4F44P, CHAF1B, KLHL6, KRTAP19-11P, ZBTB8B, TLCD2, PAX5, KRTAP13-6P, PDXK,
ACOT11, TRIM73, MEF2B, CA5A, SZT2, ZNF506, PCBP2P1, WTIP, ZNF562, SCIMP, GTF2IP13, CCDC57, REL, CIITA, SLC5A3, FBXW11P1, CYCSP41, MORN3, KRTAP22-2, FDX1P2, C2CD3, BCAS4, HLA-DQA1, PCNT, SON,
BLK, FCRL2, RPAP2, CCDC122, TIGD1, KRTAP8-2P, ZNF850, KRTAP27-1, ZNF8, DPRXP5, OLA1P3, ZBTB25, TFAP4, POLE, ZNF445, TIMM9P2, TGFB3, TBC1D27P, C5AR2, MCF2L2, FAM228B, ZNF891, CD79B, ZNF713, TCF23,
PROSER3, FAM221A, AP4S1, SFI1, POU2AF1, PCSK7, ADGRD2, TCP10L3, KRTAP6-1, ZNF556, CFAP69, TRIM41, EHMT1, GABPB2, CYSLTR1, HCAR1, ZBTB8A, FRK, PKD1L2, PLA2G2C, RILPL2, TMEM212, PCDHGA6, RGS13, CYB5R5,
ZNF431, RDH13, MYLK3, HUNK, DDHD1, SFT2D2, SCLY, EP400P1, PUS1, MTATP6P13, SFXN2, CHODL, FNBP4, ATXN3, KRTAP20-4, FCRLA, WFDC1, TSPEAR, PCDHGA8, MAPKAPK5, INTU, STAG3L5P, CNR2, NDE1P2, ACSF3,
GK5, ZNF774, DDX51, LRRC57, GOLGA2P5, NPFFR1, PKNOX1, TCEANC2, MTND6P21, CLN3, ORAI2, AICDA, SCAND2P, TCP10L, LCA5L, DOP1B, SMG1, ATP8B3, SLC14A2, CD79A, ZNF70, ADAM32, SPIRE2, BCL2, WDPCP,
ZNF665, CATSPERG, MTO1, MIPOL1, KRTAP19-6, SHISA9, TCAF2, TOGARAM2, ZNF299P, PKD2L2, KIAA1328, ADAMTSL3, ARID1A, BRWD1, PCDHA4, SSR4P1, CLN5, CFLAR, CNKSR3, ASPA, KPNA5, ZNF785, LAPTM4A, SH2D3A, PPP5D1P,
ASTN2, KRTAP21-2, ZNF37BP, WDR62, TRIM72, GSTZ1, ANKLE1, SLC25A15P4, RPS29, MRI1, ZNF554, KCNE2, FAM227A, KIR3DX1, KLHDC4, MSH5, P2RX5-TAX1BP3, DSTNP1, RASEF, KRTAP20-2, AGO3, ZNF101, ZNF26, KMT2D, DNHD1,
SIM2, ASB3, ZNF519, PEX26, IRGQ, RNFT2, ST3GAL2, REXO1L1P, PARP15, KDELR2, EIF4BP5, SLC25A45, ZNF587, KRTAP19-7, CRACR2A, RIMKLBP1, RRP1, ATP9B, RPS26P5, GADL1, FBXO15, PCDHB1, SETD4, ZNF670-ZNF695, MS4A1,
FSIP2, CCDC88B, TMEM182, INPP5B, TMEM266, LINC02210, MDM4, HTN1, LY6G5B, POU5F2, SPRYD4, TAF8, CARMIL2, EML6, UMODL1, EFCAB3, ZYG11A, FUT1, ZNF264, NMNAT1, CDY14P, CDY23P, DMAC2L, CFAP54, LLPHP2,
PSPN, SYMPK, IZUMO2, DPY19L2P2, TCF25, PPARGC1B, SPATA6L, EFCAB12, HNRNPA1P54, ZNF716, HYKK, NBPF10, METTL2B, PCBP3, HERC4, CCDC200, RBM28, SNX19P1, PRDM2, ODF2L, CFAP92, FBXO48, KRTAP20-3, CARD11, SLC27A5
